Transcription factor: PITX1 (paired like homeodomain 1)
Species: Homo sapiens
Database: ChEA3 tissue library, ovary
Content: genes co-expressed with the factor in samples of this tissue

Co-expressed genes (300):
PKMYT1, ATAD3A, TWIST2, CDT1, POLR2E, DOHH, CLTB, WDR18, IFRD2, SF3A2, RNF126, CTDNEP1, CLMB, SAC3D1, CISD3, NCLN, TSR3, MFSD12, NOC4L, NKX2-8, DAZAP1, PDF, SRM, TEAD4, CENPM,
SNAPC2, UBE2S, MRPS2, RP11-573D15.1, OXCT2, PGP, CLPP, TSPO, BASP1, PKN3, NICOL1, SLX9, RPS15, EIF5A, MXD3, PAXX, PHF19, HPCAL1, MYDGF, ALYREF, GRWD1, GADD45GIP1, CDC42EP2, MZT2B, MRPL12,
RECQL4, RCCD1, DYNC2I2, CDC37, PPP1R14B, NUDC, NT5C, PUSL1, SIRT6, TK1, HSPBP1, CCDC85B, TMEM109, THOP1, TIMM13, ENTR1, AP2S1, PAQR4, MRPL4, BATF3, SYDE1, REEP4, EMC6, OVCA2, MON1A,
BCL2L12, BAX, PROSER2, H2AX, ZNF787, LRFN4, DNLZ, B4GALT2, ZNF668, CTU1, MT2A, PLK1, CCDC86, STRA13, CSNK1G2, MRPS24, FARSA, SNRPA, GAL, TCOF1, NDUFS6, RPUSD3, ATP5F1D, AGPAT2, NPDC1,
WRAP53, POLD2, PERM1, ZMYND19, RRS1, CLUH, GTSE1, CDC20, RUVBL2, TROAP, TMEM89, HMG20B, PIEZO1, IMP3, PXN, MAP2K2, MYBL2, PHLDA2, SGTA, TUBG1, CAMK2N2, LSM7, MRPS25, DTYMK, CDCA4,
FDX2, COTL1, EMD, NFKBIL1, SLC16A3, MCAT, ARHGDIA, PRDM12, FHOD1, ABHD17A, BOP1, TOMM40, TPGS1, HAUS7, SSNA1, POLR3H, WDR5, YDJC, AKT1S1, HOMER3, MBD3, CCDC137, DRAP1, TNFRSF12A, KLF16,
RRP7A, C11orf91, SLC2A4RG, NRGN, MRPL23, MRPL37, TUFM, FANCA, PTBP1, MRTO4, FOSL1, CDC34, ADM5, TRAF2, EXOSC4, SLC39A3, G6PC3, TMEM250, MED19, CCDC124, PINX1, PPAN, RPS19BP1, BORCS6, SAPCD2,
FSTL3, POLD1, KRTAP2-3, ORAI1, HMGA1, GAPDH, FXN, PTGES2, PDXP, NLE1, ANTKMT, CAVIN1, UBALD2, MACROD1, MPDU1, YKT6, SLC52A2, MCM5, GINS2, ATP6V0C, PIN1, MLLT1, AURKAIP1, EMC8, TIMP4,
TLCD3A, MSH5-SAPCD1, CSPG4, RNASEH2C, URM1, CDC45, PYY2, C11orf68, ENDOG, NAA80, SFN, SIGMAR1, DDX56, HNRNPM, HCN2, CD320, CENPO, ADISSP, CAVIN3, UCK2, GAS2L1, ASPHD1, ANKRD9, WNT5B, MRPL38,
C1orf122, FEN1, IER5, MGAT5B, TUBA1C, KPTN, VSTM1, DDB2, C19orf25, KHSRP, HR, UBALD1, TUBB4B, DDX54, TRAP1, P2RX5, PA2G4, PRR7, ASF1B, COMTD1, FXR2, KRT7, CA9, MANEAL, NPRL3,
ELAC2, EGFL7, GMPPA, DPM2, JPT1, RPRML, SCAND1, FOXF1, KIF18B, SLC7A5, GPS2, BSG, SCO2, RABL6, EIF3G, POLR2L, CDA, RAC3, NCAPH2, FOXM1, ADRM1, GFER, DNTTIP1, ECSIT, SURF6,
TATDN2, PPM1G, ZNF408, PNPLA2, RP11-274B21.3, PELP1, SNRNP25, FLYWCH2, DPP7, CPLX1, SNRPB, POC1A, LMNB2, RALY, PPP1R35, RAET1G, ADAT3, PHB1, RPSAP15, KRT10, SNF8, HTRA2, FAM229A, GLRX2, COLGALT1
